Gene list: isthmic part of the intermediate lateral lemniscal nucleus
Species: Mus musculus (genes given as human orthologs)
Database: Harmonizome dataset Allen Brain Atlas Adult Mouse Brain Tissue Gene Expression Profiles
Set type: tissue
Association: gene-tissue associations by differential expression of gene across tissues
Measurement: gene expression by in situ hybridization

High expression (520):
IFTAP, PHTF1, EMILIN1, RHOBTB1, CHGB, APOH, PEX2, ANKRD16, RHBDL2, TSLIG2, PEG3, FKBP8, VSIG10L, HPSE, ZNF551, XAF1, SLC46A3, OAS2, EIF4A2, LRCOL1, NHEJ1, NAE1, NSUN4, TEX36, IPO11,
CERS2, FBXW5, RAD54B, PARP12, UTP11, TAMM41, SOCS4, TOP1MT, UBE2C, TAF3, TSPO2, MMS22L, RSBN1, C6orf118, LRIG3, MRC2, TUBGCP4, POF1B, KCNK15, ARL9, WASHC3, ITFG1, IHH, ABHD15, USP18,
FITM1, ANTXR2, MAGEA10, BEGAIN, TRAM1, ADORA3, SUGT1, KLF15, KRT79, C2CD3, SERPINB7, EFNA2, RRH, CWF19L2, MED1, AWAT2, SLC38A11, TSEN2, NOX4, BTBD6, ERH, UPK1A, INKA1, IL18R1, NUP42,
FIRRM, PCGF3, SPATA46, NID1, PNN, GSTCD, DOCK5, NCBP3, ITIH4, S100A3, UBE2L6, SYCP1, ACTN2, PCDHGA6, LRIF1, C11orf86, ZBTB12, MYF6, IRX3, ZFYVE26, PIGN, S100A1, TCF7L1, PCDHGB5, TRAM1L1,
CD177, ZFP82, KCNK5, OR13D1, FRAT2, PTHLH, CSAD, ZMYM1, ICAM2, CYTH4, TEX56P, TRIM60, GJA5, SPIDR, KLHDC7A, IGDCC4, GIMAP6, SLC6A20, NIM1K, GJD3, LDLRAD3, TESPA1, CFAP119, PDCD2L, FOXR2,
MGAT3, AP5B1, RIPOR3, PLAT, MFNG, RPS20, ECM1, CDK1, CLEC4M, PREPL, HUS1, UBD, TERF2IP, SF3B4, TTC21B, TXK, PRKAG3, TNKS, ZMAT1, LRRC19, GPAA1, RPS19, COL1A2, SP6, UGT1A4,
UPP1, TOGARAM1, RP1, PTH2R, ZDHHC16, FKBP10, TRMT44, TPRG1L, UFM1, ARID4A, CRYGB, GPR68, FTO, KIF4A, RINT1, NFE2L3, PRR16, LILRA5, LOXL4, PARP14, ARK2N, CD14, TMX4, MIPOL1, ACHE,
ZC3H12C, THOC1, H2BC18, SERPINB13, PAX7, ZNF212, MCOLN3, VTN, GBP4, ANKK1, MYDGF, TMEM101, NOL12, UBXN2A, WAC, VEGFA, UNKL, RUFY1, ERMARD, NEK3, SHB, UNC45B, LOC100129520, SNRNP25, NR6A1,
MEX3C, MRPL44, DECR1, SLC25A53, CRYBB1, S1PR2, C5orf46, TMEM267, GIGYF2, CNTN5, GCGR, CALCB, CD53, ARHGEF39, SP110, CTR9, PFDN4, RBM8A, GYPC, FANCC, STX18, CCSER2, COMMD9, ZNRF4, GATA4,
CFB, TRPM8, ZFHX4, ANGPTL3, TMEM174, RUNDC3B, NUFIP2, CATSPERD, ACOXL, KLK10, SAMD4A, LYZL1, MAD2L1BP, TMEM82, MBD3L1, LRRC1, KPNA4, DCAF17, OR1B1, RPS4Y1, LYPD5, RBM48, RC3H1, OR5J2, ZDHHC11,
UPK2, NEK4, YWHAB, RPL6, GPAT4, C6orf120, JMJD6, SUPT4H1, ENAM, NPNT, SBK3, RPE65, PALM2AKAP2, CCDC6, VSIG8, HOXC9, ANPEP, ENTPD7, RPL7A, ANKMY1, VGLL1, DYRK1A, PLIN5, MMP10, SCO1,
C15orf40, FHIP2A, GPR39, OARD1, COL4A6, KCTD11, UGDH, PHLDB1, STYK1, PPP1R14A, OR5I1, ZNF397, PAQR5, FER1L5, USP42, FHIT, EFCAB9, OR1M1, AOAH, H2AJ, ITIH2, ATM, RPP25, MTA3, HEATR5B,
DENND1B, IPMK, MYL9, ZNF35, NANOS3, PDE11A, AIRIM, TPST1, GABRA3, LONP2, MUM1, CSRP3, SUN3, POU4F2, STRA13, PLA2G4E, RPS6, SYT4, MCM5, LSM2, GRK6, SCRG1, HEPH, SERPINE1, SEMA3D,
EIF2B1, RGS10, NOP53, OLFML3, SPCS1, NDUFS6, LRP2BP, RNASEH2B, CAVIN3, NINJ2, BARX1, MBD5, GGH, YOD1, SLX4IP, PTPRE, MRO, THRAP3, ZFP36, CFAP184, LYG1, LPO, PTPN21, JHY, STOX2,
SEPTIN14, TEP1, DRAXIN, POLR2D, CA7, AHNAK, EIF4A1, NUDT2, UBE3D, COMMD7, TADA1, KIAA0825, OR2AG1, ACSM2A, ZNF266, CD300A, C19orf38, EN2, ZMIZ1, ADGRG6, LIPK, UGT2A3, CYP20A1, CARD11, ATP6V1B1,
LY6G5C, DHX35, NHLRC3, SLC35H1, TEX13A, LRTM1, ANKRD53, SLC43A1, PHF12, PCID2, SCN3A, ANKRD26, DRD5, IL10RA, CITED1, TRNAU1AP, LRIG2, PCDHGA12, POM121L2, DTNB, CATSPERG, UGT1A1, CDC25A, PALM3, NKAIN1,
SLC13A1, CD84, IL33R, BMPR1A, DNAJC18, ZNF202, SULT6B1, AIFM1, LTBP4, PRKD1, CCDC120, MCAT, SLC34A3, CRYBG3, SLC47A1, GSC, MAP3K14, BLM, SDR16C5, LBH, NHLRC2, SARNP, METTL16, ACSBG1, ANXA1,
ZFP28, RESP18, SERTAD3, COL1A1, ELOVL1, GRIK4, NSMCE2, FAAP24, IL1RN, ADA, FAM167B, BLNK, GLP2R, UFD1, VWDE, LEMD2, FAM90A1, GOPC, MRGPRX1, CENPU, TMEM216, PLAG1, SLC26A11, ENPEP, RARS2,
OSER1, EXPH5, RNF40, WNK4, TTPA, ANXA2, RMI1, NEUROD4, NOTCH2, ASTL, SLC25A26, TRAPPC3, BCL6B, DESI1, RALGDS, TLE3, NCAPH, WNT3A, SPECC1, TAS1R3, KIF27, COASY, CST5, KMT2B, SVEP1,
RALGAPA2, RAB3GAP1, ZNF646, RRP1B, BOLL, TGFBRAP1, ZNF711, CCDC159, TJP2, RPL35A, MGP, SSTR3, UBAP1, DRC5, TMEM151B, CUTC, RNF216, KCNMB2, FAM221B, ZNF454, CNBD2, SLC12A2, SLC67A2, KRT7, LNPEP,
HERC2, ZNF335, NEK2, LRIG1, MUSTN1, SH3BP2, WDR11, KCNQ4, TMEM131L, RND3, TREML1, HPDL, GAREM2, TKFC, GASK1B, IFI16, INO80C, BST1, ACTRT2, STK33

Low expression (520):
SYDE2, ADAMTS6, MARCO, LRP2, OR9Q1, SMIM23, RNF186, CETN3, COLEC10, F13A1, GALNT16, RIN3, CD300LG, CFAP299, TBC1D32, EOMES, TM7SF2, MCM4, OR10V1, LEFTY2, CPA5, BCL3, CDCA7, SEBOX, BIRC3,
KDM4D, DNAJB7, RIPK3, CNTLN, TRPM1, TMEM121, SPATA31G1, ADRA2B, CD46, LRRC34, PRAP1, MIER2, ZW10, TMEM54, REC114, PHF6, SLC10A1, CCNL1, BRIP1, GRHL2, CTDP1, TMEM220, GLTPD2, GLT6D1, PCDH9,
INHBA, COQ8B, OR6N1, TBX6, ZNF579, ARL6, TOR4A, TBC1D10C, CYP2U1, KIF18A, PEAK1, PHOX2A, SPN, RAVER1, GABPA, JAM2, H3C15, CFAP251, PDE8A, POLQ, AARSD1, P2RY1, C22orf23, FAM229B, NFE2L2,
PPP1CA, SPAG6, MRPL50, BMP1, RPL30, SIPA1L3, PRRX1, QRFP, SLC25A32, TSSK4, DDIT4L, ZC2HC1B, VRTN, WFDC5, SLCO1B3, PLXNA2, PTPN1, ETFDH, PRPSAP1, ADAMTS15, ENTPD5, FANCI, LYPD4, FAM53A, CEP55,
ASF1B, KCNH3, FAM76A, ITGA1, CENPN, PCGF5, AZIN1, CXCL2, SFT2D2, R3HDM4, CABLES1, ATF1, TMPRSS7, TRPM5, DPY19L1, MALL, CCDC134, CRPPA, NPC1L1, ADORA2A, CCDC180, EPS8L3, UTP18, IBA57, SCTR,
BACE2, PCDHGA2, GPRIN2, TFAP2D, UPF3B, SALL3, OR10Q1, ZNF605, NR5A1, LYPD3, PHF21B, PLAC8, TIGD4, NDUFA7, LIG4, YIPF7, MRPS23, MORN3, TRARG1, RNF121, KDM5D, GUCY1B1, CNMD, RFX3, ASTE1,
SLC23A3, SH3PXD2A, SEC16A, EIF2S1, RAG2, CFAP300, RAMP1, HEBP2, FABP3, ADGRF5, HSF2, PRKAB1, CPSF4L, GDF5, FMNL3, GFRA3, NALCN, SMG8, XKR5, THADA, DUSP14, GAS2L1, RASA2, PXYLP1, JMJD8,
PPIL1, ZFP36L2, MAP9, VKORC1, ASIC5, GPR61, LIMD1, CAPG, APEX2, SMIM5, ALX4, TTLL10, VHL, EDEM1, MED10, SLC75A1, RABGAP1L, ZNF503, GPKOW, CMPK1, LRRC57, SHPK, HES1, CUL5, ADGRG4,
BYSL, FCF1, IFT140, ARPC3, PPP1R2, ZNF593, C10orf71, OIT3, GRK1, FLRT1, MFSD2B, LRRD1, DEPDC7, HS2ST1, ZNF474, LENEP, ART5, YBX1, EPS8L1, PRSS50, TRIP13, BPIFB1, STX12, TBXT, ALOX12B,
TCTN2, DNAJA4, VIPR1, NEU1, IGLON5, ZC3H12B, LSM10, LRR1, TGM5, P2RX2, COL6A6, ABHD2, PIWIL2, PIGF, MEP1A, PSMD8, SYT5, CCDC185, NR2C2AP, SOCS3, GNAI3, ALG9, ATOH8, SSPN, FSIP1,
GPR19, SPATA13, NKAIN2, SLC9A5, ILKAP, SLCO6A1, PTGS2, CPNE8, GC, ACAP2, PLEKHM3, ZNF628, RLIM, GALR2, PKHD1, SIM1, CRHR2, TAB2, RCOR2, PCLAF, PTBP2, UPK3BL1, CAPSL, CYTIP, TRAF4,
IFT54, SLC24A4, IRF8, ZNF790, QTRT1, ISLR2, ZPBP, ALDH1A3, MLLT3, SRD5A3, CFAP52, VGLL2, PJA2, TMC4, COPZ1, CADM2, METTL18, ONECUT2, EXOC7, NIN, DUS4L, PLIN1, RSPH3, PCDHB1, USP39,
CXCL16, FBXL6, AP1G1, IL6R, USP50, KRT81, ACTL6A, ZNF623, TMEM266, ADAMTS18, AVPR1A, MOSPD2, NRM, PPIH, TMEM212, GPR142, ZNF25, CLCA2, ZNF799, HMGXB3, CCDC122, TRAK2, NEK7, PAK1IP1, PILRB,
EMX2, DUSP4, TFAM, KLHL15, MAP3K10, PIK3CG, LRRC8D, TOR2A, LMOD3, SPRY4, IQCE, CHMP6, ASB14, MARS2, HDAC10, HSD3B7, TMEM237, DUSP9, STX11, CYB561D2, PLAAT5, RCVRN, BRME1, DPEP2, PTK2B,
KLHL29, ZNF770, OR4N5, INHBE, BLVRB, KIF21B, ME2, OMD, IFT22, FOXG1, TYSND1, SPMAP2, ZNF277, CCDC117, ABHD12B, NXPE4, VPS29, DNAJC14, EBP, PLEKHM1, CD3G, PGLYRP3, EBPL, LIN9, DNAH9,
PSORS1C2, PCK2, AR, LAT2, ZHX1, FILIP1, TTC29, CCER1, TADA2B, QRICH1, ABHD14A, PRDM5, GSTM1, PHRF1, RECQL5, TRAPPC3L, MMP1, ADGRV1, TNFAIP2, COL4A4, ROS1, CCL13, BSX, NAT1, B3GNT3,
CEP112, SLC33A2, C16orf86, EMC6, HYCC1, PACRG, PYY, ABHD17C, PER1, RNF224, TUT4, PNLIPRP1, L3HYPDH, WDR74, NAGLU, METTL1, ADGRF1, AP4M1, DNAL1, TEX46, EVI2B, FARS2, CLINT1, PREX1, TPP2,
ALPK3, LEMD3, LOC100130301, SLFNL1, RAPGEF6, SH3BGRL, TIPARP, ESF1, C1orf53, CCDC54, SMCO1, MORN1, PPP1R9A, OS9, TTC23L, MRTFA, SLC35D2, C20orf96, SYNPO, WNT3, AMBP, TBX2, TMEM52, TOGARAM2, B3GALT1,
RSAD2, XTBD1, SENP8, MAGEB1, ADAMTS17, RAB11FIP3, CTXN2, TSTD2, PLAUR, TMEM44, FRMPD4, TEX28, KRTCAP2, TMEM209, EEF1B2, RAB12, MSL3, TUBGCP6, INTS12, EFHC1, INSIG2, RPAP3, TTC12, TEAD4, ELMO3,
RAB44, AKNAD1, NAGK, PRODH2, ZNF428, PRPF18, MYBL1, CFAP65, TMEM161B, DHDH, SELP, TTF2, SLC22A3, MYL1, FASTKD5, MOB3A, TAS2R16, CTBP1, CDC14A, CYP17A1, RALA, FER, KRCC1, SREBF1, PTRH2,
TAS2R1, GIMAP4, ATG7, AARD, CCNB2, SLC44A3, CFTR, IFT43, MTCH1, ZNF560, ASPM, NCOA2, RAB39B, LCLAT1, FAM170A, PAK6, ZBTB24, DAXX, AVIL, AGO1
